Organism: Danio rerio
Source: Alliance of Genome Resources disease annotations
Evidence codes: IEA electronic annotation

Associated genes (246):
- ace: marker via orthology, IEA based on ACE (Hsa) | implicated via orthology, IEA based on ACE (Hsa)
- ache: marker via orthology, IEA based on ACHE (Hsa)
- acp1: implicated via orthology, IEA based on ACP1 (Hsa)
- adipoqa: marker via orthology, IEA based on ADIPOQ (Hsa)
- adipoqb: marker via orthology, IEA based on ADIPOQ (Hsa)
- adrb1: marker via orthology, IEA based on Adrb1 (Rno)
- aldh2.1: implicated via orthology, IEA based on ALDH2 (Hsa)
- aldh2.2: implicated via orthology, IEA based on ALDH2 (Hsa)
- aoc2: marker via orthology, IEA based on AOC3 (Hsa)
- apcs: marker via orthology, IEA based on CRP (Hsa)
- apoa1a: marker via orthology, IEA based on APOA1 (Hsa)
- apoa1b: marker via orthology, IEA based on APOA1 (Hsa)
- apoba: marker via orthology, IEA based on APOB (Hsa)
- apobb.1: marker via orthology, IEA based on APOB (Hsa)
- apobb.2: marker via orthology, IEA based on APOB (Hsa)
- apoea: marker via orthology, IEA based on APOE (Hsa)
- apoeb: marker via orthology, IEA based on APOE (Hsa)
- apom: implicated via orthology, IEA based on APOM (Hsa)
- avp: implicated via orthology, IEA based on Avp (Rno)
- b2m: implicated via orthology, IEA based on B2M (Hsa), B2m (Mmu)
- bfb: implicated via orthology, IEA based on CFB (Hsa)
- bglap (bone gamma-carboxyglutamate protein): marker via orthology, IEA based on BGLAP (Hsa)
- bglapl: marker via orthology, IEA based on BGLAP (Hsa), Bglap (Rno)
- btc (betacellulin, epidermal growth factor family member): implicated via orthology, IEA based on BTC (Hsa)
- c3a.1: marker via orthology, IEA based on C3 (Hsa)
- c3a.2: marker via orthology, IEA based on C3 (Hsa)
- c3a.3: marker via orthology, IEA based on C3 (Hsa)
- c3a.4: marker via orthology, IEA based on C3 (Hsa)
- c3a.6: marker via orthology, IEA based on C3 (Hsa)
- c3b.1: marker via orthology, IEA based on C3 (Hsa)
- c3b.2: marker via orthology, IEA based on C3 (Hsa)
- casp3a: marker via orthology, IEA based on Casp3 (Rno) | implicated via orthology, IEA based on Casp3 (Mmu)
- casp3b: marker via orthology, IEA based on Casp3 (Rno) | implicated via orthology, IEA based on Casp3 (Mmu)
- casp9: marker via orthology, IEA based on CASP9 (Hsa)
- caspa: marker via orthology, IEA based on Casp12 (Rno)
- caspb: marker via orthology, IEA based on Casp12 (Rno)
- caspbl: marker via orthology, IEA based on Casp12 (Rno)
- cat: implicated via orthology, IEA based on Cat (Rno)
- cbl: marker via orthology, IEA based on Cbl (Rno)
- cblb: implicated via orthology, IEA based on CBLB (Hsa)
- ccl35.1: implicated via orthology, IEA based on CCL5 (Hsa)
- ccl35.2: implicated via orthology, IEA based on CCL5 (Hsa) | marker via orthology, IEA based on Ccl11 (Rno)
- ccl38.1: marker via orthology, IEA based on CCL2 (Hsa), Ccl11 (Rno)
- ccl38.6: marker via orthology, IEA based on CCL2 (Hsa), Ccl11 (Rno)
- ccr11.1 (chemokine (C-C motif) receptor 11.1): marker via orthology, IEA based on CCR5 (Hsa), Ccr5 (Rno) | implicated via orthology, IEA based on CCR2 (Hsa), CCR5 (Hsa)
- ccr2: implicated via orthology, IEA based on CCR2 (Hsa), CCR5 (Hsa) | marker via orthology, IEA based on CCR5 (Hsa)
- cd28: marker via orthology, IEA based on CD28 (Hsa) | implicated via orthology, IEA based on CD28 (Hsa); IEA based on CTLA4 (Hsa)
- cd4-1: implicated via orthology, IEA based on Cd4 (Mmu)
- cd40: marker via orthology, IEA based on CD40 (Hsa)
- cd40lg: implicated via orthology, IEA based on Cd40lg (Rno) | marker via orthology, IEA based on CD40LG (Hsa)
- cd86: implicated via orthology, IEA based on CD86 (Hsa)
- cdk4: implicated via orthology, IEA based on Cdk4 (Mmu)
- cel.1: implicated via orthology, IEA based on CEL (Hsa)
- cel.2 (carboxyl ester lipase, tandem duplicate 2): implicated via orthology, IEA based on CEL (Hsa)
- cfb: implicated via orthology, IEA based on CFB (Hsa)
- cfbl: implicated via orthology, IEA based on CFB (Hsa)
- ciita: implicated via orthology, IEA based on Ciita (Mmu)
- clec16a: implicated via orthology, IEA based on CLEC16A (Hsa)
- cp: marker via orthology, IEA based on CP (Hsa)
- crp3 (C-reactive protein 3): marker via orthology, IEA based on CRP (Hsa)
- crp4: marker via orthology, IEA based on CRP (Hsa)
- crp5: marker via orthology, IEA based on CRP (Hsa)
- crp6: marker via orthology, IEA based on CRP (Hsa)
- crp7 (C-reactive protein 7): marker via orthology, IEA based on CRP (Hsa)
- ctnna2: implicated via orthology, IEA based on Ctnna2 (Mmu)
- cxcl12a: implicated via orthology, IEA based on CXCL12 (Hsa)
- cxcl12b: implicated via orthology, IEA based on CXCL12 (Hsa)
- cxcl8b.3: marker via orthology, IEA based on PPBP (Hsa)
- cyp27b1: implicated via orthology, IEA based on CYP27B1 (Hsa)
- cyp2r1: implicated via orthology, IEA based on CYP2R1 (Hsa)
- cyp2y3: marker via orthology, IEA based on CYP2E1 (Hsa)
- ddx39b: implicated via orthology, IEA based on DDX39B (Hsa)
- dnmt3ba: marker via orthology, IEA based on DNMT3B (Hsa)
- dnmt3bb.1: marker via orthology, IEA based on DNMT3B (Hsa)
- dnmt3bb.2: marker via orthology, IEA based on DNMT3B (Hsa)
- dnmt3bb.3: marker via orthology, IEA based on DNMT3B (Hsa)
- dusp1: marker via orthology, IEA based on Dusp1 (Rno)
- e2f1: implicated via orthology, IEA based on E2f1 (Mmu)
- edn1: marker via orthology, IEA based on EDN1 (Hsa)
- egfra (epidermal growth factor receptor a (erythroblastic leukemia viral (v-erb-b) oncogene homolog, avian)): marker via orthology, IEA based on Egfr (Rno)
- eif2ak3: implicated via orthology, IEA based on EIF2AK3 (Hsa)
- eslec: implicated via orthology, IEA based on REG1A (Hsa)
- ets1: implicated via orthology, IEA based on ETS1 (Hsa)
- f7: implicated via orthology, IEA based on F7 (Hsa)
- f7i: implicated via orthology, IEA based on F7 (Hsa)
- fads2: marker via orthology, IEA based on Fads2 (Rno)
- fas: implicated via orthology, IEA based on Fas (Mmu) | marker via orthology, IEA based on FAS (Hsa)
- faslg: implicated via orthology, IEA based on Fasl (Mmu), Faslg (Rno) | marker via orthology, IEA based on FASLG (Hsa)
- foxp3a: implicated via orthology, IEA based on FOXP3 (Hsa)
- foxp3b (forkhead box P3b): implicated via orthology, IEA based on FOXP3 (Hsa)
- fuca1.1: marker via orthology, IEA based on FUCA1 (Hsa)
- fuca1.2: marker via orthology, IEA based on FUCA1 (Hsa)
- g6pd: marker via orthology, IEA based on G6PD (Hsa)
- gad2: implicated via orthology, IEA based on GAD2 (Hsa); IEA based on GAD2 (Hsa), Gad2 (Mmu)
- gal: marker via orthology, IEA based on GAL (Hsa), Gal (Rno)
- gc: implicated via orthology, IEA based on GC (Hsa)
- gh1: marker via orthology, IEA based on GH1 (Hsa) | implicated via orthology, IEA based on GH1 (Hsa), Gh1 (Rno)
- ghra: marker via orthology, IEA based on GHR (Hsa)
- ghrb: marker via orthology, IEA based on GHR (Hsa)
- gpx3: marker via orthology, IEA based on GPX3 (Hsa)
- gstm.1: implicated via orthology, IEA based on GSTM1 (Hsa)
- gstm.2 (glutathione S-transferase mu tandem duplicate 2): implicated via orthology, IEA based on GSTM1 (Hsa)
- gstt1a (glutathione S-transferase theta 1a): marker via orthology, IEA based on Gstt1 (Rno)
- hbegfa (heparin binding EGF like growth factor a): implicated via orthology, IEA based on HBEGF (Hsa)
- hbegfb: implicated via orthology, IEA based on HBEGF (Hsa)
- hbl1: implicated via orthology, IEA based on MBL2 (Hsa)
- hbl2: implicated via orthology, IEA based on MBL2 (Hsa)
- hbl4: implicated via orthology, IEA based on MBL2 (Hsa)
- hdac1 (histone deacetylase 1): marker via orthology, IEA based on HDAC1 (Hsa)
- hdac3: marker via orthology, IEA based on HDAC3 (Hsa)
- hnf1a: implicated via orthology, IEA based on HNF1A (Hsa)
- hp: marker via orthology, IEA based on Hp (Rno)
- hsd11b2: marker via orthology, IEA based on HSD11B2 (Hsa)
- ica1 (islet cell autoantigen 1): implicated via orthology, IEA based on ICA1 (Hsa)
- icam3: marker via orthology, IEA based on ICAM1 (Hsa) | implicated via orthology, IEA based on ICAM1 (Hsa)
- ifng1: implicated via orthology, IEA based on Ifng (Mmu), Ifng (Rno)
- ifng1r (interferon gamma related): implicated via orthology, IEA based on Ifng (Mmu)
- ifngr2: implicated via orthology, IEA based on Ifngr2 (Mmu)
- igf1: implicated via orthology, IEA based on IGF1 (Hsa) | marker via orthology, IEA based on IGF1 (Hsa)
- igf2a: marker via orthology, IEA based on Igf2 (Rno)
- igf2b: marker via orthology, IEA based on Igf2 (Rno)
- igf2r: implicated via orthology, IEA based on IGF2R (Hsa)
- igfbp3: implicated via orthology, IEA based on IGFBP3 (Hsa) | marker via orthology, IEA based on IGFBP3 (Hsa)
- ighd: implicated via orthology, IEA based on Ighm (Mmu)
- ighm: implicated via orthology, IEA based on Ighm (Mmu)
- il10: marker via orthology, IEA based on IL10 (Hsa)
- il15: marker via orthology, IEA based on IL15 (Hsa)
- il1b: marker via orthology, IEA based on IL1B (Hsa)
- il1fma: marker via orthology, IEA based on IL1RN (Hsa)
- il4: implicated via orthology, IEA based on Il4 (Mmu)
- il6: implicated via orthology, IEA based on IL6 (Hsa) | marker via orthology, IEA based on IL6 (Hsa)
- ins: implicated via orthology, IEA based on INS (Hsa); IEA based on INS (Hsa), Ins1 (Mmu), Ins2 (Mmu), Ins2 (Rno)
- insb: implicated via orthology, IEA based on INS (Hsa); IEA based on INS (Hsa), Ins1 (Mmu), Ins2 (Mmu), Ins2 (Rno)
- irak3: implicated via orthology, IEA based on Irak3 (Mmu)
- isl1a: implicated via orthology, IEA based on ISL1 (Hsa)
- isl1b: implicated via orthology, IEA based on ISL1 (Hsa)
- lectin: implicated via orthology, IEA based on REG1A (Hsa)
- lgals3a: marker via orthology, IEA based on Lgals3 (Rno)
- lgals3b: marker via orthology, IEA based on Lgals3 (Rno)
- lipca: marker via orthology, IEA based on LIPC (Hsa)
- lta: implicated via orthology, IEA based on LTA (Hsa) | marker via orthology, IEA based on LTA (Hsa)
- mbd2: implicated via orthology, IEA based on Mbd2 (Mmu)
- mbl2: implicated via orthology, IEA based on MBL2 (Hsa)
- mhc2d8.45b1: implicated via orthology, IEA based on HLA-DQB1 (Hsa), HLA-DRB1 (Hsa); IEA based on HLA-DPB1 (Hsa), HLA-DQB1 (Hsa), HLA-DRB1 (Hsa)
- mhc2daa (major histocompatibility complex class II DAA gene): implicated via orthology, IEA based on HLA-DQA1 (Hsa)
- mhc2dab: implicated via orthology, IEA based on HLA-DQB1 (Hsa), HLA-DRB1 (Hsa); IEA based on HLA-DPB1 (Hsa), HLA-DQB1 (Hsa), HLA-DRB1 (Hsa)
- mhc2dbb: implicated via orthology, IEA based on HLA-DPB1 (Hsa), HLA-DQB1 (Hsa), HLA-DRB1 (Hsa); IEA based on HLA-DQB1 (Hsa), HLA-DRB1 (Hsa)
- mhc2dcb: implicated via orthology, IEA based on HLA-DQB1 (Hsa), HLA-DRB1 (Hsa); IEA based on HLA-DPB1 (Hsa), HLA-DQB1 (Hsa), HLA-DRB1 (Hsa)
- mhc2dga: implicated via orthology, IEA based on HLA-DQA1 (Hsa); IEA based on HLA-DPA1 (Hsa), HLA-DQA1 (Hsa)
- mhc2dgb: implicated via orthology, IEA based on HLA-DQB1 (Hsa), HLA-DRB1 (Hsa); IEA based on HLA-DPB1 (Hsa), HLA-DQB1 (Hsa), HLA-DRB1 (Hsa)
- mir126a: marker via orthology, IEA based on MIR126 (Hsa)
- mir146a: implicated via orthology, IEA based on MIR146A (Hsa)
- mt2: implicated via orthology, IEA based on MT2A (Hsa)
- mthfr: implicated via orthology, IEA based on MTHFR (Hsa)
- ncam1a (neural cell adhesion molecule 1a): marker via orthology, IEA based on NCAM1 (Hsa)
- ncam1b: marker via orthology, IEA based on NCAM1 (Hsa)
- neurod1: implicated via orthology, IEA based on NEUROD1 (Hsa)
- nos2a: implicated via orthology, IEA based on Nos2 (Mmu)
- nos2b: implicated via orthology, IEA based on Nos2 (Mmu)
- oxt: implicated via orthology, IEA based on Avp (Rno)
- parp1: implicated via orthology, IEA based on Parp1 (Mmu)
- pax4: implicated via orthology, IEA based on PAX4 (Hsa)
- pdx1: implicated via orthology, IEA based on Pdx1 (Mmu)
- plat: marker via orthology, IEA based on PLAT (Hsa)
- pon1: marker via orthology, IEA based on PON1 (Hsa)
- prf1.1: implicated via orthology, IEA based on Prf1 (Mmu)
- prf1.2: implicated via orthology, IEA based on Prf1 (Mmu)
- prf1.3: implicated via orthology, IEA based on Prf1 (Mmu)
- prf1.5: implicated via orthology, IEA based on Prf1 (Mmu)
- prf1.6: implicated via orthology, IEA based on Prf1 (Mmu)
- prf1.7 (perforin 1.7): implicated via orthology, IEA based on Prf1 (Mmu)
- prf1.9: implicated via orthology, IEA based on Prf1 (Mmu)
- prrc2a (proline-rich coiled-coil 2A): implicated via orthology, IEA based on PRRC2A (Hsa)
- pth1a: implicated via orthology, IEA based on PTH (Hsa)
- pth1b: implicated via orthology, IEA based on PTH (Hsa)
- ptpn22: implicated via orthology, IEA based on PTPN22 (Hsa); IEA based on PTPN22 (Hsa), Ptpn22 (Rno)
- ptprn2: implicated via orthology, IEA based on PTPRN2 (Hsa), Ptprn2 (Mmu)
- ptprna: implicated via orthology, IEA based on PTPRN (Hsa)
- ptprnb: implicated via orthology, IEA based on PTPRN (Hsa), Ptprn (Rno)
- ran: implicated via orthology, IEA based on RAN (Hsa)
- rspo1: marker via orthology, IEA based on Rspo1 (Rno)
- runx2a: marker via orthology, IEA based on Runx2 (Rno)
- sele: marker via orthology, IEA based on SELE (Hsa) | implicated via orthology, IEA based on Sell (Mmu)
- senp1: implicated via orthology, IEA based on Senp1 (Mmu)
- serpina7: marker via orthology, IEA based on SERPINA7 (Hsa)
- serpinf1: marker via orthology, IEA based on SERPINF1 (Hsa)
- sh2b3: implicated via orthology, IEA based on SH2B3 (Hsa)
- si:busm1-194e12.8: implicated via orthology, IEA based on HLA-DQA1 (Hsa); IEA based on HLA-DPA1 (Hsa), HLA-DQA1 (Hsa)
- si:ch211-125e6.11: implicated via orthology, IEA based on REG1A (Hsa)
- si:ch211-125e6.14: implicated via orthology, IEA based on REG1A (Hsa)
- si:ch211-125e6.5: implicated via orthology, IEA based on REG1A (Hsa)
- si:ch211-226m16.2: marker via orthology, IEA based on CHI3L1 (Hsa)
- si:dkey-241l7.2: implicated via orthology, IEA based on REG1A (Hsa)
- si:dkey-241l7.3 (si:dkey-241l7.3): implicated via orthology, IEA based on REG1A (Hsa)
- si:dkey-241l7.4: implicated via orthology, IEA based on REG1A (Hsa)
- si:dkey-241l7.5: implicated via orthology, IEA based on REG1A (Hsa)
- si:dkey-241l7.6: implicated via orthology, IEA based on REG1A (Hsa)
- si:zfos-411a11.2: marker via orthology, IEA based on CYP2E1 (Hsa)
- slc11a2: implicated via orthology, IEA based on SLC11A1 (Hsa)
- slc18a2: marker via orthology, IEA based on SLC18A2 (Hsa) | implicated via orthology, IEA based on Slc18a2 (Rno)
- slco5a1b: implicated via orthology, IEA based on PTPRN2 (Hsa), Ptprn2 (Mmu)
- smtla: implicated via orthology, IEA based on GH1 (Hsa)
- smtlb: implicated via orthology, IEA based on GH1 (Hsa)
- sod1: implicated via orthology, IEA based on SOD1 (Hsa)
- sod2 (superoxide dismutase 2, mitochondrial): implicated via orthology, IEA based on SOD2 (Hsa)
- srebf2: implicated via orthology, IEA based on SREBF2 (Hsa)
- stat4: implicated via orthology, IEA based on Stat4 (Mmu)
- tap1: implicated via orthology, IEA based on TAP1 (Hsa)
- tap2a (transporter associated with antigen processing, subunit type a): implicated via orthology, IEA based on TAP2 (Hsa)
- tap2c: implicated via orthology, IEA based on TAP2 (Hsa)
- tap2t: implicated via orthology, IEA based on TAP2 (Hsa)
- tbp: implicated via orthology, IEA based on TBP (Hsa)
- tfa: implicated via orthology, IEA based on TF (Hsa)
- tgfb1a: marker via orthology, IEA based on TGFB1 (Hsa)
- tgfb1b: marker via orthology, IEA based on TGFB1 (Hsa)
- thbd: marker via orthology, IEA based on THBD (Hsa)
- timp2a: marker via orthology, IEA based on TIMP2 (Hsa)
- timp2b: marker via orthology, IEA based on TIMP2 (Hsa)
- tlr2: implicated via orthology, IEA based on TLR2 (Hsa), Tlr2 (Mmu) | marker via orthology, IEA based on TLR2 (Hsa)
- tlr3: implicated via orthology, IEA based on TLR3 (Hsa)
- tlr4ba (toll-like receptor 4b, duplicate a): marker via orthology, IEA based on TLR4 (Hsa)
- tnfa: marker via orthology, IEA based on LTA (Hsa) | implicated via orthology, IEA based on LTA (Hsa), TNF (Hsa); IEA based on LTA (Hsa)
- tnfb: implicated via orthology, IEA based on LTA (Hsa), TNF (Hsa); IEA based on LTA (Hsa) | marker via orthology, IEA based on LTA (Hsa)
- tnfsf10: marker via orthology, IEA based on TNFSF10 (Hsa)
- tnfsf10l: marker via orthology, IEA based on TNFSF10 (Hsa)
- ugt1a4: marker via orthology, IEA based on Ugt1a1 (Rno)
- ugt1a5: marker via orthology, IEA based on Ugt1a1 (Rno)
- ugt1a7: marker via orthology, IEA based on Ugt1a1 (Rno)
- ugt1b1: marker via orthology, IEA based on Ugt1a1 (Rno)
- ugt1b2: marker via orthology, IEA based on Ugt1a1 (Rno)
- ugt1b3: marker via orthology, IEA based on Ugt1a1 (Rno)
- ugt1b4: marker via orthology, IEA based on Ugt1a1 (Rno)
- ugt1b5: marker via orthology, IEA based on Ugt1a1 (Rno)
- ugt1b7 (UDP glucuronosyltransferase 1 family, polypeptide B7): marker via orthology, IEA based on Ugt1a1 (Rno)
- vcam1a (vascular cell adhesion molecule 1a): marker via orthology, IEA based on VCAM1 (Hsa)
- vcam1b: marker via orthology, IEA based on VCAM1 (Hsa)
- vwf: marker via orthology, IEA based on Vwf (Rno)
- wfs1a: implicated via orthology, IEA based on WFS1 (Hsa)
- wfs1b: implicated via orthology, IEA based on WFS1 (Hsa)
- xylt1: implicated via orthology, IEA based on XYLT1 (Hsa)
- yy1a: implicated via orthology, IEA based on Yy1 (Rno)
- yy1b: implicated via orthology, IEA based on Yy1 (Rno)
- zgc:113828: marker via orthology, IEA based on SERPINA7 (Hsa)
- zgc:123107 (zgc:123107): implicated via orthology, IEA based on HLA-DQA1 (Hsa); IEA based on HLA-DPA1 (Hsa), HLA-DQA1 (Hsa)
- zgc:172053: implicated via orthology, IEA based on REG1A (Hsa)
- zmp:0000001138: implicated via orthology, IEA based on B2M (Hsa), B2m (Mmu)

Further genes annotated to more specific terms (5):
cisd2 dock8 hk2 mt-nd1 sumo2b

Disease: type 1 diabetes mellitus
A diabetes mellitus that is characterized by destruction of pancreatic beta cells resulting in absent or extremely low insulin production.
Identifier: DOID:9744
Synonyms: autoimmune diabetes; brittle diabetes mellitus; CHILDHOOD ONSET DIABETES MELLITUS; diabetes mellitus, type I; IDDM; IDDM1
Parent terms: is a autoimmune disease of endocrine system; is a primary immunodeficiency disease; is a diabetes mellitus
Child terms with annotated genes: latent autoimmune diabetes in adults (1); Wolcott-Rallison syndrome (1); immune dysregulation-polyendocrinopathy-enteropathy-X-linked syndrome (3); type 1 diabetes mellitus 2 (5); type 1 diabetes mellitus 5 (1); type 1 diabetes mellitus 7 (1); type 1 diabetes mellitus 20 (1); type 1 diabetes mellitus 22 (2); Wolfram syndrome (4)
